# CHRM4

Organism: Homo sapiens
Source: Enrichr library BioPlex 2017
Set type: proteins that physically interact with the named protein or belong to its complex
Resource: http://bioplex.hms.harvard.edu/

Genes (55):
- ABCC10 (ATP binding cassette subfamily C member 10)
- ACTA2 (actin alpha 2, smooth muscle)
- ADCK1 (aarF domain containing kinase 1)
- ALG8 (ALG8 alpha-1,3-glucosyltransferase)
- ARL10 (ARF like GTPase 10)
- ATP5F1B (ATP synthase F1 subunit beta)
- BRAT1 (BRCA1 associated ATM activator 1)
- CAND2 (cullin associated and neddylation dissociated 2 (putative))
- CERS6 (ceramide synthase 6)
- CIP2A (cellular inhibitor of PP2A)
- COG2 (component of oligomeric golgi complex 2)
- DNAAF5 (dynein axonemal assembly factor 5)
- ECPAS (Ecm29 proteasome adaptor and scaffold)
- EFR3A (EFR3 homolog A)
- EXOC6 (exocyst complex component 6)
- FAM91A1 (family with sequence similarity 91 member A1)
- FANCA (FA complementation group A)
- GCN1 (GCN1 activator of EIF2AK4)
- GEMIN2 (gem nuclear organelle associated protein 2)
- GK (glycerol kinase)
- GSPT1 (G1 to S phase transition 1)
- HEATR3 (HEAT repeat containing 3)
- INTS5 (integrator complex subunit 5)
- IPO11 (importin 11)
- IPO9 (importin 9)
- KNTC1 (kinetochore associated 1)
- LPCAT3 (lysophosphatidylcholine acyltransferase 3)
- LPCAT4 (lysophosphatidylcholine acyltransferase 4)
- NCAPG (non-SMC condensin I complex subunit G)
- PDS5B (PDS5 cohesin associated factor B)
- PDXDC1 (pyridoxal dependent decarboxylase domain containing 1)
- PIGM (phosphatidylinositol glycan anchor biosynthesis class M)
- PPP1R15B (protein phosphatase 1 regulatory subunit 15B)
- PPP6R1 (protein phosphatase 6 regulatory subunit 1)
- RAB3B (RAB3B, member RAS oncogene family)
- RIF1 (replication timing regulatory factor 1)
- RINT1 (RAD50 interactor 1)
- SARM1 (sterile alpha and TIR motif containing 1)
- SLC25A4 (solute carrier family 25 member 4)
- SLC25A6 (solute carrier family 25 member 6)
- SLC29A1 (solute carrier family 29 member 1 (Augustine blood group))
- STK17B (serine/threonine kinase 17b)
- THADA (THADA armadillo repeat containing)
- TNPO2 (transportin 2)
- TTK (TTK protein kinase)
- TUBA1A (tubulin alpha 1a)
- TUBA4A (tubulin alpha 4a)
- TUBB3 (tubulin beta 3 class III)
- TUBGCP2 (tubulin gamma complex component 2)
- USP24 (ubiquitin specific peptidase 24)
- VEZT (vezatin, adherens junctions transmembrane protein)
- XPO6 (exportin 6)
- XPO7 (exportin 7)
- YIPF4 (Yip1 domain family member 4)
- ZW10 (zw10 kinetochore protein)
